EIF4EBP2
Homo sapiens, miEAA, miRTarBase mature

microRNAs (77):
- hsa-let-7e-5p
- hsa-miR-1257
- hsa-miR-127-5p
- hsa-miR-1271-5p
- hsa-miR-1323
- hsa-miR-134-5p
- hsa-miR-141-5p
- hsa-miR-1468-3p
- hsa-miR-182-5p
- hsa-miR-183-5p
- hsa-miR-18a-5p
- hsa-miR-192-3p
- hsa-miR-21-5p
- hsa-miR-25-3p
- hsa-miR-298
- hsa-miR-3065-3p
- hsa-miR-3118
- hsa-miR-3136-5p
- hsa-miR-3171
- hsa-miR-3173-3p
- hsa-miR-32-5p
- hsa-miR-338-3p
- hsa-miR-363-3p
- hsa-miR-367-3p
- hsa-miR-375-3p
- hsa-miR-3928-5p
- hsa-miR-409-5p
- hsa-miR-4323
- hsa-miR-4433b-3p
- hsa-miR-4436a
- hsa-miR-4439
- hsa-miR-4513
- hsa-miR-4530
- hsa-miR-4533
- hsa-miR-4747-5p
- hsa-miR-4779
- hsa-miR-4793-3p
- hsa-miR-5000-3p
- hsa-miR-508-5p
- hsa-miR-5196-5p
- hsa-miR-5197-3p
- hsa-miR-548aj-5p
- hsa-miR-548aw
- hsa-miR-548f-5p
- hsa-miR-548g-5p
- hsa-miR-548o-3p
- hsa-miR-548p
- hsa-miR-548x-5p
- hsa-miR-579-3p
- hsa-miR-582-3p
- hsa-miR-593-5p
- hsa-miR-6069
- hsa-miR-6510-5p
- hsa-miR-664b-3p
- hsa-miR-6748-5p
- hsa-miR-6800-5p
- hsa-miR-6802-5p
- hsa-miR-6804-5p
- hsa-miR-6806-3p
- hsa-miR-6815-5p
- hsa-miR-6840-3p
- hsa-miR-6849-3p
- hsa-miR-6855-3p
- hsa-miR-6857-3p
- hsa-miR-6865-5p
- hsa-miR-6871-3p
- hsa-miR-6891-5p
- hsa-miR-7-5p
- hsa-miR-760
- hsa-miR-765
- hsa-miR-766-3p
- hsa-miR-7703
- hsa-miR-877-3p
- hsa-miR-92a-3p
- hsa-miR-92b-3p
- hsa-miR-944
- hsa-miR-96-5p
